# congenital disorder of glycosylation Icc

Organism: Danio rerio
Source: Alliance of Genome Resources disease annotations
Evidence codes: IEA electronic annotation

A congenital disorder of glycosylation type I characterized by developmental delay, impaired intellectual development, and mild facial dysmorphism associated with abnormal serum transferrin isoelectic focusing consistent with a type 1 pattern that has material basis in hemizygous mutation in the MAGT1 gene on chromosome Xq21.1.

Associated genes (1):
- magt1 (magnesium transporter 1): implicated via orthology, IEA based on MAGT1 (Hsa)

Identifier: DOID:0111839
Synonyms: CDG1CC; congenital disorder of glycosylation type 1cc; congenital disorder of glycosylation type Icc
Parent terms: is a congenital disorder of glycosylation type I; is a X-linked recessive disease
